Organism: Drosophila melanogaster
Source: FlyBase phenotype annotations (phenotypic class, or the anatomical structure affected)

Genes whose perturbation gives this phenotype (1):
- pnt (pointed): pnt<Δ18> PMID:8244007; pnt<Δ56> PMID:8244007

Phenotype: larval abdominal 5 posterior commissure
Any larval abdominal posterior commissure (FBbt:00001125) that is part of some larval abdominal 5 neuromere (FBbt:00111037).
Identifier: FBbt:00001130
Parent terms: is a larval abdominal posterior commissure; part of larval abdominal 5 neuromere
